ERP29
Homo sapiens, Harmonizome dataset Pathway Commons Protein-Protein Interactions

endoplasmic reticulum protein 29. This gene encodes a reticuloplasmin, a protein which resides in the lumen of the endoplasmic reticulum (ER). The protein shows sequence similarity to the protein disulfide isomerase family. However, it lacks the thioredoxin motif characteristic of this family, suggesting that this protein does not function as a disulfide isomerase. The protein dimerizes and is thought to play a role in the processing of secretory proteins within the ER. Alternative splicing results in multiple transcript variants encoding different isoforms. [provided by RefSeq, Jul 2008] (NCBI Entrez Gene Database, 10961)

Link: http://www.ncbi.nlm.nih.gov/gene/10961
Set type: interacting protein
Association: protein-protein associations from low-throughput or high-throughput protein-protein interaction data
Measurement: association by data aggregation

Genes (235):
ABHD10, ACADVL, ACTN1, AHCY, AHNAK, AHSG, AIFM1, ALDOA, ALYREF, ANXA1, ANXA2, ANXA3, ANXA5, APMAP, ARF1, ARF4, ATF2, ATP1A1, ATP2A2, ATP2A3, ATP5F1B, ATP5PO, BASP1, BCAP31, BSG,
BTF3, CALM1, CALR, CALU, CANX, CAP1, CCT2, CCT3, CCT4, CCT5, CD44, CFL1, CIAO1, CLIC1, CLU, CMBL, COLGALT1, CPS1, CS, CTNNB1, CTNND1, CTSD, CTTN, CYC1, CYCS,
DDOST, DDX39B, DES, DLD, EEF1B2, EEF1D, EEF2, EIF2S2, EIF4A1, EIF5A, ELAVL1, ENO1, ERO1A, FH, FKBP10, FSCN1, FUBP1, GANAB, GAPDH, GLB1, GLP1R, GLS, GLUD2, GNB2, GRPEL1,
GSTP1, H2AX, H4C6, HADHA, HADHB, HBA2, HEXA, HIBCH, HK1, HLA-B, HNF4A, HNRNPA1, HNRNPA2B1, HNRNPAB, HNRNPC, HNRNPD, HNRNPDL, HNRNPH1, HNRNPH3, HNRNPR, HSD17B10, HSP90AA1, HSP90AB1, HSP90B1, HSPA1B,
HSPA1L, HSPA5, HSPA9, HSPB1, HSPD1, HSPE1, HSPH1, HYOU1, IKBKE, ILF2, IMMT, ITGA2, ITGB1, ITGB4, KRT18, KRT7, KRT8, LDHA, LDHB, LGALS3BP, LMNA, MARCKS, MATR3, MCC, MDH2,
MDM2, MSI2, MSN, MYDGF, MYL6, NACA, NAXE, NME2P1, NONO, NRF1, OAT, P3H1, P4HA2, P4HB, PABPC1, PARP1, PCBP1, PCBP2, PCNA, PDCD6, PDIA3, PDIA4, PDIA6, PEF1, PFN1,
PGAM1, PGK1, PHB1, PHB2, PKM, PLOD1, POFUT1, PPIA, PPIB, PPIF, PRDX3, PRDX4, PRDX5, PRDX6, PRKCSH, PSMB3, PSMB4, PSMD2, PTGES2, PTPN1, RAB11A, RAB11B, RAB14, RAB2A, RAB2B,
RAB7A, RHOC, RMDN1, RPLP2, RPN1, RPN2, RPS10, RTN4, S100A10, S100A11, S100A2, S100A4, SERPINH1, SFN, SFXN1, SHMT2, SLC25A12, SLC25A13, SLC25A6, SLC2A1, SLC3A2, SOD2, SQOR, SSBP1, STIP1,
SUMF2, SYNCRIP, TACSTD2, TAGLN2, TCP1, TFRC, TIMM9, TKT, TMED10, TMX1, TOR1A, TOR1B, TPI1, TPM1, TPM3, TPM4, TRAP1, TUBB, TXNDC12, TXNDC5, UBC, UBQLN4, UQCRC1, UQCRC2, VAPA,
VAT1, VDAC1, VDAC2, VDAC3, VIM, VPS35, YWHAB, YWHAE, YWHAG, YWHAZ
